# alveolar lamellar body (GO:0097208)

Organism: Mus musculus
Source: miEAA, GO Annotations indirect mature

microRNAs (4):
- mmu-miR-301b-3p
- mmu-miR-34b-5p
- mmu-miR-15a-5p
- mmu-miR-149-5p
